Gene list: cyclic nucleotide binding (GO:0030551)
Species: Caenorhabditis elegans
Database: WormEnrichr library GO Molecular Function AutoRIF
Set type: genes linked to the term through PubMed papers that mention both

Genes (52):
- egl-8 (1-phosphatidylinositol 4,5-bisphosphate phosphodiesterase;1-phosphatidylinositol 4,5-bisphosphate phosphodiesterase beta egl-8;Phosphoinositide phospholipase C)
- pde-6 (Phosphodiesterase;putative 3',5'-cyclic phosphodiesterase pde-6)
- osm-9 (Ion transport domain-containing protein)
- ets-4 (Transcription factor ets-4)
- tyra-3 (G-protein coupled receptors family 1 profile domain-containing protein)
- tax-2 (Cyclic nucleotide-binding domain-containing protein)
- pde-1 (Phosphodiesterase;putative 3',5'-cyclic phosphodiesterase pde-1)
- mps-4 (MinK-related peptide, potassium channel accessory subunit protein 4)
- gpc-1 (Guanine nucleotide-binding protein subunit gamma)
- srbc-64 (Serpentine Receptor, class BC (Class B-like))
- lite-1 (High-energy light unresponsive protein 1)
- srbc-66 (Serpentine Receptor, class BC (Class B-like))
- flp-19 (WANQVRF-amide)
- egl-4 (cGMP-dependent protein kinase;cGMP-dependent protein kinase egl-4)
- ric-8 (Chaperone ric-8;Synembryn;Synembryn-A)
- dop-3 (Dopamine receptor 3)
- crh-1 (CREB homolog crh-1)
- cebp-1 (CCAAT/enhancer-binding protein homolog 1)
- kvs-1 (BTB domain-containing protein)
- gcy-9 (Receptor-type guanylate cyclase gcy-9)
- ins-7 (Insulin-like peptide 7;putative insulin-like peptide beta-type 4)
- F46C5.9 (WD_REPEATS_REGION domain-containing protein)
- cng-3 (Cyclic nucleotide-binding domain-containing protein)
- unc-13 (Phorbol ester/diacylglycerol-binding protein unc-13;Protein kinase C)
- daf-11 (Receptor-type guanylate cyclase daf-11;guanylate cyclase)
- tax-4 (Cyclic nucleotide-gated channel)
- odr-3 (Guanine nucleotide-binding protein alpha-17 subunit)
- igdb-2 (Ig-like and fibronectin type-III domain-containing protein 2)
- nsy-7 (Transcription factor nsy-7)
- ser-2 (G-protein coupled receptors family 1 profile domain-containing protein;Tyramine receptor Ser-2)
- rgs-3 (RGS domain-containing protein;Regulator of G-protein signaling rgs-3)
- lid-1 (AB hydrolase-1 domain-containing protein;Abhydrolase domain-containing protein lid-1)
- kin-2 (cAMP-dependent protein kinase regulatory subunit)
- gcy-34 (Soluble guanylate cyclase gcy-34)
- mps-2 (MiRP K channel accessory Subunit)
- pde-4 (Phosphodiesterase;putative 3',5'-cyclic-AMP phosphodiesterase pde-4)
- gcy-27 (Receptor-type guanylate cyclase gcy-27)
- mps-1 (MiRP K channel accessory Subunit)
- gpa-3 (Guanine nucleotide-binding protein alpha-3 subunit)
- egl-30 (Guanine nucleotide-binding protein subunit alpha)
- dlk-1 (Mitogen-activated protein kinase kinase kinase dlk-1)
- pde-2 (putative 3',5'-cyclic phosphodiesterase pde-2)
- svh-2 (Tyrosine-protein kinase receptor svh-2)
- atgl-1 (PNPLA domain-containing protein;Patatin-like phospholipase domain-containing protein atgl-1)
- rgs-2 (RGS domain-containing protein;Regulator of G-protein signaling rgs-2)
- gcy-35 (Guanylate cyclase domain-containing protein;Soluble guanylate cyclase gcy-35)
- gar-3 (Muscarinic acetylcholine receptor gar-3)
- daf-28 (uncharacterized protein)
- grk-2 (G protein-coupled receptor kinase 2)
- gcy-33 (Soluble guanylate cyclase gcy-33;guanylate cyclase)
- glb-5 (Globin domain-containing protein)
- odr-1 (guanylate cyclase)
